negative regulation of microtubule polymerization
Homo sapiens, Harmonizome dataset GO Biological Process Annotations 2023

Any process that stops, prevents, or reduces the frequency, rate or extent of microtubule polymerization. (Gene Ontology, GO_0031115)

Link: http://amigo.geneontology.org/amigo/term/GO_0031115
Set type: biological process
Association: gene-biological process associations from curated gene annotations
Measurement: association by literature curation

Genes (12):
- ARHGEF7 (Rho guanine nucleotide exchange factor 7)
- CDH5 (cadherin 5)
- CLIP3 (CAP-Gly domain containing linker protein 3)
- DYRK1A (dual specificity tyrosine phosphorylation regulated kinase 1A)
- EML2 (EMAP like 2)
- MAP2 (microtubule associated protein 2)
- MAPRE1 (microtubule associated protein RP/EB family member 1)
- SNCA (synuclein alpha)
- STMN1 (stathmin 1)
- STMN2 (stathmin 2)
- TBCD (tubulin folding cofactor D)
- TUBB4A (tubulin beta 4A class IVa)
